Organism: Homo sapiens
Source: DGIdb

Targets (5):
- BMX (BMX non-receptor tyrosine kinase): inhibitor; GuideToPharmacology
- TEC (tec protein tyrosine kinase): inhibitor; GuideToPharmacology
- TXK (TXK tyrosine kinase): inhibitor; GuideToPharmacology
- BLK (BLK proto-oncogene, Src family tyrosine kinase): inhibitor; GuideToPharmacology
- BTK (Bruton tyrosine kinase): inhibitor; GuideToPharmacology

Compound: COMPOUND 31 [PMID: 24915291]
